Organism: Bos taurus
Source: Gene Ontology annotations
Aspect: biological process
Evidence codes: IEA electronic annotation

Genes annotated directly (1):
- BOLA-DMB: involved in, IEA

Further genes annotated to more specific terms (10):
BOLA-DOA, BOLA-DRA, BOLA-DQA2, BOLA-DRB3, A0A3Q1LT19, F1MUR8, BOLA-DRB2, G5E5T5, B2M, BOLA-DQB1

GO term: MHC class II protein complex assembly
The aggregation, arrangement and bonding together of a set of components to form an MHC class II protein complex.
Identifier: GO:0002399
Parent terms: is a MHC protein complex assembly
Child terms with annotated genes: peptide antigen assembly with MHC class II protein complex (11)
